Gene set: 17178874-Table1
Species: Homo sapiens
Database: Harmonizome dataset GeneSigDB Published Gene Signatures
Study: PMID:17178874
Link: http://genesigdb.org/genesigdb/signaturedetail.jsp?signatureId=17178874-Table1
Set type: PubMedID
Association: gene-PubMedID associations by PubMedID of publication reporting gene signature
Measurement: association by data aggregation

Genes (51):
- ALDH1A1 (aldehyde dehydrogenase 1 family member A1)
- PIM1 (Pim-1 proto-oncogene, serine/threonine kinase)
- MEIS1 (Meis homeobox 1)
- RUNX1 (RUNX family transcription factor 1)
- HLF (HLF transcription factor, PAR bZIP family member)
- FGF18 (fibroblast growth factor 18)
- MT1X (metallothionein 1X)
- HOXA9 (homeobox A9)
- PCLO (piccolo presynaptic cytomatrix protein)
- HBE1 (hemoglobin subunit epsilon 1)
- LEPR (leptin receptor)
- IL1A (interleukin 1 alpha)
- HOXA5 (homeobox A5)
- FOSB (FosB proto-oncogene, AP-1 transcription factor subunit)
- SRRM1 (serine and arginine repetitive matrix 1)
- POLR2B (RNA polymerase II subunit B)
- BAX (BCL2 associated X, apoptosis regulator)
- HMGCS1 (3-hydroxy-3-methylglutaryl-CoA synthase 1)
- S100A8 (S100 calcium binding protein A8)
- IL7 (interleukin 7)
- HOXA6 (homeobox A6)
- MT1G (metallothionein 1G)
- HBB (hemoglobin subunit beta)
- STAT1 (signal transducer and activator of transcription 1)
- HBA1 (hemoglobin subunit alpha 1)
- RBPMS (RNA binding protein, mRNA processing factor)
- HOXA7 (homeobox A7)
- NRIP1 (nuclear receptor interacting protein 1)
- ADD3 (adducin 3)
- PBX3 (PBX homeobox 3)
- DUSP1 (dual specificity phosphatase 1)
- CD9 (CD9 molecule)
- IGFBP4 (insulin like growth factor binding protein 4)
- WNT5B (Wnt family member 5B)
- PTPN13 (protein tyrosine phosphatase non-receptor type 13)
- SOX4 (SRY-box transcription factor 4)
- HBA2 (hemoglobin subunit alpha 2)
- CEBPA (CCAAT enhancer binding protein alpha)
- HOXB5 (homeobox B5)
- MLLT3 (MLLT3 super elongation complex subunit)
- HBG1 (hemoglobin subunit gamma 1)
- CD44 (CD44 molecule (IN blood group))
- PER3 (period circadian regulator 3)
- PLA2G4A (phospholipase A2 group IVA)
- PECAM1 (platelet and endothelial cell adhesion molecule 1)
- DDX17 (DEAD-box helicase 17)
- HBD (hemoglobin subunit delta)
- PF4 (platelet factor 4)
- EIF4G3 (eukaryotic translation initiation factor 4 gamma 3)
- MT2A (metallothionein 2A)
- CD69 (CD69 molecule)
